GOBP_LUTEOLYSIS
Homo sapiens, MSigDB 2026.2.Hs, GO biological process

luteolysis

Exact source: GO:0001554

Members (7):
ROBO2, SLIT3, NOTCH1, CASP2, SLIT2, CASP3, MMP19
